interleukin-8 receptor binding
Homo sapiens, Gene Ontology annotations

Binding to an interleukin-8 receptor.

Identifier: GO:0005153
Parent terms: is a CXCR chemokine receptor binding
Child terms with annotated genes: CXCR1 chemokine receptor binding (1)
Aspect: molecular function
Evidence codes: IPI physical interaction; TAS traceable author statement

Genes annotated directly (2):
- YARS1 (tyrosyl-tRNA synthetase 1): enables, TAS PMID:10102815
- CXCL8 (C-X-C motif chemokine ligand 8): enables, IPI with CXCR1 PMID:1840701; IPI with CXCR2 PMID:1840701

Further genes annotated to more specific terms (1):
- CX3CL1 (C-X3-C motif chemokine ligand 1)
